# lens (part 2 of 2)

Organism: Mus musculus
Source: Alliance of Genome Resources curated wild-type expression
Aspect: anatomical structure

Genes expressed here, continued:
- Jarid2: (TS22, RNA in situ) PMID:14681479
- Jun: (TS22, RNA in situ) PMID:14681479
- Kars1: (TS22, RNA in situ) PMID:14681479
- Kdm5b: (TS22, RNA in situ) PMID:14516692
- Kif11 (kinesin family member 11): (TS22, RNA in situ) PMID:14681479
- Kif4: (TS22, RNA in situ) PMID:14681479
- Kif5b: (TS22, RNA in situ) PMID:14681479
- Klf6: (TS20, RNA in situ) PMID:15557439; (TS28, RT-PCR) PMID:15557439; 2 more
- Kmt2d: (TS23, RNA in situ) PMID:31228576
- Kpna4: (TS22, RNA in situ) PMID:14681479
- Krtcap2: (TS27, RT-PCR) PMID:34127677; (TS24, RT-PCR) PMID:34127677
- L3mbtl1: (TS22, RNA in situ) PMID:14681479
- Lama1: (TS23, RNA in situ) PMID:21267068
- Lamb1: (TS23, RNA in situ) PMID:1725162
- Lamc1: (TS21, immunohistochemistry) PMID:22222602; (TS22, RNA in situ) PMID:14681479
- Lamc2: (TS21, immunohistochemistry) PMID:22222602
- Lap3: (TS22, RNA in situ) PMID:14681479
- Lars1 (leucyl-tRNA synthetase 1): (TS22, RNA in situ) PMID:14681479
- Lars2: (TS24, RT-PCR) PMID:36092713
- Lats2: (TS28, knock-in reporter)
- Lcat: (TS22, RNA in situ) PMID:14681479
- Ldb3 (LIM domain binding 3): (TS22, RNA in situ) PMID:14681479
- Ldha: (TS22, RNA in situ) PMID:14681479
- Lim2: (TS28, RT-PCR) PMID:12097863
- Lmbr1l: (TS28, knock-in reporter)
- Lmo2: (TS22, RNA in situ) PMID:14681479
- Lrig1: (TS22, RNA in situ) PMID:14681479
- Lrp5: (TS22, RNA in situ) PMID:17953485
- Lrp6: (TS22, RNA in situ) PMID:14681479
- Lsamp: (TS24, RNA in situ) PMID:34599206; (TS21, RNA in situ) PMID:39349721; 1 more
- Lss: (TS22, RNA in situ) PMID:14681479
- Lztr1: (TS22, RNA in situ) PMID:14681479
- Mab21l1: (TS22, RNA in situ) PMID:10556287; (TS22, RNA in situ) PMID:10349626
- Mab21l2: (TS22, RNA in situ) PMID:10556287
- Macroh2a1: (TS22, RNA in situ) PMID:14681479
- Maf: (TS21, RNA in situ) PMID:10603348; (TS28, immunohistochemistry) PMID:21628412; 3 more
- Mafg: (TS22, RNA in situ) PMID:14681479; (TS24, RT-PCR) PMID:36092713
- Mafk: (TS24, RT-PCR) PMID:36092713
- Man1a2: (TS22, RNA in situ) PMID:14681479
- Man2b1: (TS22, RNA in situ) PMID:14681479
- Map2k2: (TS22, RNA in situ) PMID:14681479; (TS22, RNA in situ) PMID:9149902
- Map2k3: (TS22, RNA in situ) PMID:14681479
- Map2k4: (TS22, RNA in situ) PMID:14681479
- Map3k1: (TS27, RT-PCR) PMID:31992794; (TS28, RT-PCR) PMID:31992794
- Map3k12: (TS24, RT-PCR) PMID:36092713
- Map3k5: (TS23, RNA in situ) PMID:21267068; (TS22, RNA in situ) PMID:14681479
- Map4k3: (TS22, RNA in situ) PMID:14681479
- Mapk1: (TS22, RNA in situ) PMID:14681479
- Mapk8: (TS28, western) PMID:18824165
- Mapkapk2: (TS28, knock-in reporter)
- Mapkbp1: (TS22, RNA in situ) PMID:14681479
- Mars1: (TS22, RNA in situ) PMID:14681479
- Max: (TS27, northern) PMID:7882978
- Mcm5 (minichromosome maintenance complex component 5): (TS22, RNA in situ) PMID:14681479
- Mcm7: (TS22, RNA in situ) PMID:14681479
- Mdh1 (malate dehydrogenase 1, NAD (soluble)): (TS22, RNA in situ) PMID:14681479
- Mdh2 (malate dehydrogenase 2, NAD (mitochondrial)): (TS22, RNA in situ) PMID:14681479
- Mdk: (TS22, immunohistochemistry) PMID:7867507; (TS22, RNA in situ) PMID:14681479; 1 more
- Mdm2: (TS26, RNA in situ) PMID:9651526
- Me1: (TS22, RNA in situ) PMID:14681479
- Me2 (malic enzyme 2, NAD(+)-dependent, mitochondrial): (TS22, RNA in situ) PMID:14681479
- Mecom: (TS22, RNA in situ) PMID:14681479
- Megf9: (TS27, immunohistochemistry) PMID:16981854
- Meis2: (TS22, RNA in situ) PMID:14681479; (TS23, immunohistochemistry) PMID:17729288
- Metrnl: (TS24, RT-PCR) PMID:34127677; (TS27, RT-PCR) PMID:34127677
- Mettl2 (methyltransferase 2, methylcytidine): (TS22, RNA in situ) PMID:14681479
- Mettl3: (TS20, immunohistochemistry) PMID:40662889
- Mgarp: (TS23, RNA in situ) PMID:21267068
- Mgat2: (TS22, RNA in situ) PMID:14681479
- Mgp: (TS22, RNA in situ) PMID:14681479
- Mif: (TS22, RNA in situ) PMID:14681479
- Minpp1: (TS22, RNA in situ) PMID:14681479
- Mip: (TS27, RT-PCR) PMID:17377981; (TS24, western) PMID:7882978; 11 more
- Mir1198: (TS28, RT-PCR) PMID:33665188
- Mir15a: (TS28, RT-PCR) PMID:33665188
- Mir184: (TS28, RNA in situ) PMID:22367714
- Mir1947: (TS28, RT-PCR) PMID:33665188
- Mir207: (TS23, RNA in situ) PMID:21267068
- Mir328: (TS28, RT-PCR) PMID:33665188
- Mir34a: (TS21, RT-PCR) PMID:24401748
- Mir382: (TS28, RT-PCR) PMID:33665188
- Mirlet7d: (TS21, RNA in situ) PMID:31653921
- Mki67 (antigen identified by monoclonal antibody Ki 67): (TS22, RNA in situ) PMID:14681479
- Mmp17: (TS22, knock-in reporter) PMID:28926609
- Mmp9: (TS23, RNA in situ) PMID:7493406
- Msto1: (TS22, RNA in situ) PMID:14681479
- mt-Atp6: (TS24, RNA in situ) PMID:11180952; (TS21, RNA in situ) PMID:11180952; 4 more
- mt-Co3: (TS21, RNA in situ) PMID:11180952; (TS27, RNA in situ) PMID:11180952; 4 more
- Mtap: (TS22, RNA in situ) PMID:14681479
- Mthfd1l: (TS22, RNA in situ) PMID:14681479
- Mthfd2: (TS22, RNA in situ) PMID:14681479
- Mthfr: (TS22, RNA in situ) PMID:14681479
- Mthfs: (TS22, RNA in situ) PMID:14681479
- Mthfsl: (TS22, RNA in situ) PMID:14681479
- Mtmr1 (myotubularin related protein 1): (TS28, knock-in reporter); (TS22, RNA in situ) PMID:14681479
- Mtmr2: (TS28, knock-in reporter)
- Mtmr3: (TS22, RNA in situ) PMID:14681479
- Mtmr7: (TS22, RNA in situ) PMID:14681479
- Mtpn: (TS22, RNA in situ) PMID:14681479
- Mupc: (TS22, RNA in situ) PMID:14681479
- Mvk: (TS24, RT-PCR) PMID:34127677; (TS27, RT-PCR) PMID:34127677; 1 more
- Myc: (TS27, northern) PMID:7882978; (TS28, RT-PCR) PMID:18755693
- Mycl: (TS22, RNA in situ) PMID:7882978; (TS28, northern) PMID:7882978
- Mycn: (TS27, northern) PMID:7882978; (TS23, immunohistochemistry) PMID:24397388; 3 more
- Myh7b: (TS23, RNA in situ) PMID:21267068
- Myof (myoferlin): (TS26, RT-PCR) PMID:18755693; (TS27, RT-PCR) PMID:18755693; 1 more
- Naip1: (TS24, RNA in situ) PMID:11930148
- Nars1: (TS22, RNA in situ) PMID:14681479
- Nat2: (TS20, knock-in reporter) PMID:12815365
- Ncan: (TS21, immunohistochemistry) PMID:15283989
- Ncf1: (TS22, RNA in situ) PMID:14681479
- Ndel1: (TS22, RNA in situ) PMID:14681479
- Ndn: (TS23, RNA in situ) PMID:21267068
- Ndrg2: (TS28, RT-PCR) PMID:24142690
- Ndufa1: (TS22, RNA in situ) PMID:14681479
- Ndufa2: (TS22, RNA in situ) PMID:14681479
- Ndufa6: (TS22, RNA in situ) PMID:14681479
- Ndufb10: (TS22, RNA in situ) PMID:14681479
- Ndufb3: (TS22, RNA in situ) PMID:14681479
- Ndufb8: (TS22, RNA in situ) PMID:14681479
- Ndufs4: (TS22, RNA in situ) PMID:14681479
- Ndufv3: (TS22, RNA in situ) PMID:14681479
- Nectin1: (TS28, RT-PCR) PMID:26212757; (TS27, RT-PCR) PMID:26212757
- Nectin3: (TS27, RNA in situ) PMID:21769484; (TS23, RNA in situ) PMID:21769484
- Nedd4: (TS24, knock-in reporter) PMID:19345204
- Negr1: (TS22, RNA in situ) PMID:14681479; (TS21, RNA in situ) PMID:39349721
- Nek6: (TS22, RNA in situ) PMID:14681479
- Nek7: (TS22, RNA in situ) PMID:14681479
- Neo1: (TS23, RNA in situ) PMID:10843775; (TS22, RNA in situ) PMID:14681479; 2 more
- Neurog1: (TS22, RNA in situ) PMID:14681479; (TS22, RNA in situ) PMID:17953485
- Nf2 (neurofibromin 2): (TS22, RNA in situ) PMID:14681479; (TS28, immunohistochemistry) PMID:8930405
- Nfe2: (TS23, RNA in situ) PMID:21267068
- Nfe2l2: (TS22, RNA in situ) PMID:14681479
- Nfrkb: (TS22, RNA in situ) PMID:14681479
- Nfs1: (TS22, RNA in situ) PMID:14681479
- Nhs: (TS23, RNA in situ) PMID:21267068; (TS27, western) PMID:16357105; 1 more
- Nid1: (TS20, immunohistochemistry) PMID:10716744; (TS23, RNA in situ) PMID:21267068; 1 more
- Nkx2-1 (NK2 homeobox 1): (TS22, RNA in situ) PMID:14681479
- Nkx2-4: (TS22, RNA in situ) PMID:14681479
- Nme6: (TS22, RNA in situ) PMID:14681479
- Notch1: (TS21, RNA in situ) PMID:1425352; (TS24, RNA in situ) PMID:1764995
- Npl: (TS27, RNA in situ) PMID:11180952; (TS21, RNA in situ) PMID:11180952; 3 more
- Nploc4: (TS27, RT-PCR) PMID:34127677; (TS24, RT-PCR) PMID:34127677
- Npnt (nephronectin): (TS27, immunohistochemistry) PMID:11470831
- Nr2f6: (TS22, RNA in situ) PMID:14681479
- Nras: (TS28, RNA in situ) PMID:15558479
- Nrcam: (TS22, RNA in situ) PMID:14681479
- Nrip1: (TS22, RNA in situ) PMID:14681479
- Nrp1: (TS22, immunohistochemistry) PMID:21075075
- Nrtn: (TS22, RNA in situ) PMID:14681479
- Nsdhl: (TS22, RNA in situ) PMID:14681479
- Nt5c2: (TS22, RNA in situ) PMID:14681479
- Nt5dc2: (TS24, RT-PCR) PMID:34127677; (TS27, RT-PCR) PMID:34127677
- Ntmt1: (TS21, RNA in situ) PMID:39349721
- Ntmt2: (TS21, RNA in situ) PMID:39349721
- Nudc: (TS22, RNA in situ) PMID:14681479
- Nudt21: (TS22, RNA in situ) PMID:14681479
- Oat: (TS22, RNA in situ) PMID:14681479
- Ogt: (TS22, RNA in situ) PMID:14681479
- Opa1: (TS24, immunohistochemistry) PMID:15161824
- Opa3: (TS28, RT-PCR) PMID:21613372; (TS28, western) PMID:21613372; 1 more
- Opcml: (TS21, RNA in situ) PMID:39349721
- Optn: (TS28, immunohistochemistry) PMID:15607428; (TS22, RNA in situ) PMID:14681479; 2 more
- Os9: (TS22, RNA in situ) PMID:14681479
- P3h4: (TS22, RNA in situ) PMID:14681479
- P4ha1 (procollagen-proline, 2-oxoglutarate 4-dioxygenase (proline 4-hydroxylase), alpha 1 polypeptide): (TS22, RNA in situ) PMID:14681479
- P4hb: (TS28, immunohistochemistry) PMID:26218911; (TS21, immunohistochemistry) PMID:8563764; 1 more
- Pafah1b1: (TS22, RNA in situ) PMID:14681479
- Pafah1b2 (platelet-activating factor acetylhydrolase, isoform 1b, subunit 2): (TS22, RNA in situ) PMID:14681479
- Pak1 (p21 (RAC1) activated kinase 1): (TS28, western) PMID:18824165; (TS22, RNA in situ) PMID:14681479
- Pak2: (TS28, western) PMID:18824165
- Pak3: (TS28, western) PMID:18824165
- Pakap: (TS27, RT-PCR) PMID:15969763
- Palm: (TS27, RT-PCR) PMID:15969763
- Palmd: (TS27, RT-PCR) PMID:15969763
- Papola (poly (A) polymerase alpha): (TS22, RNA in situ) PMID:14681479
- Pard3: (TS22, immunohistochemistry) PMID:25636444
- Parva: (TS22, RNA in situ) PMID:14681479
- Pax6: (TS21, immunohistochemistry) PMID:19515997; (TS21, immunohistochemistry) PMID:17306631; 11 more
- Pax7: (TS22, RNA in situ) PMID:17953485; (TS22, RNA in situ) PMID:14681479
- Pbk: (TS22, RNA in situ) PMID:14681479
- Pbx4: (TS26, RNA in situ) PMID:11180952; (TS27, RNA in situ) PMID:11180952
- Pcdh17: (TS22, RNA in situ) PMID:14681479
- Pcp4: (TS25, RNA in situ) PMID:12609609
- Pcyt2: (TS22, RNA in situ) PMID:14681479
- Pde1b: (TS28, knock-in reporter)
- Pde4a: (TS22, RNA in situ) PMID:14681479
- Pde4d: (TS22, RNA in situ) PMID:14681479
- Pde4dip: (TS22, RNA in situ) PMID:14681479
- Pde5a (phosphodiesterase 5A, cGMP-specific): (TS22, RNA in situ) PMID:14681479
- Pde6d: (TS22, RNA in situ) PMID:14681479
- Pdgfra: (TS22, RNA in situ) PMID:14681479; (TS28, knock-in reporter) PMID:12748302
- Pdgfrb: (TS23, immunohistochemistry) PMID:8011581; (TS22, immunohistochemistry) PMID:8011581
- Pdia2: (TS22, western) PMID:21044701; (TS26, western) PMID:21044701; 5 more
- Pdk1: (TS22, RNA in situ) PMID:14681479
- Pds5b: (TS22, RNA in situ) PMID:14681479
- Pdxk: (TS22, RNA in situ) PMID:14681479
- Pfkl: (TS22, RNA in situ) PMID:14681479
- Pgam2: (TS22, RNA in situ) PMID:14681479; (TS28, western) PMID:37677999
- Phc1: (TS22, RNA in situ) PMID:14681479
- Phf2: (TS22, RNA in situ) PMID:14681479
- Phf21b (PHD finger protein 21B): (TS28, RT-PCR) PMID:18755693; (TS27, RT-PCR) PMID:18755693; 1 more
- Phpt1: (TS22, RNA in situ) PMID:14681479
- Pi4k2a: (TS22, RNA in situ) PMID:14681479
- Piezo1: (TS28, immunohistochemistry) PMID:42628829
- Piezo2: (TS28, immunohistochemistry) PMID:42628829
- Pigc: (TS22, RNA in situ) PMID:14681479
- Pigk (phosphatidylinositol glycan anchor biosynthesis, class K): (TS22, RNA in situ) PMID:14681479
- Pigp: (TS22, RNA in situ) PMID:14681479
- Pigq: (TS22, RNA in situ) PMID:14681479
- Pigs: (TS22, RNA in situ) PMID:14681479
- Pigv (phosphatidylinositol glycan anchor biosynthesis, class V): (TS22, RNA in situ) PMID:14681479
- Pik3c2b: (TS22, RNA in situ) PMID:14681479
- Pip5k1a: (TS22, RNA in situ) PMID:14681479
- Pip5kl1: (TS27, RT-PCR) PMID:34127677; (TS24, RT-PCR) PMID:34127677
- Pisd: (TS22, RNA in situ) PMID:14681479
- Pitrm1: (TS22, RNA in situ) PMID:19877269
- Pitx1 (paired-like homeodomain transcription factor 1): (TS22, RNA in situ) PMID:10861284; (TS22, RNA in situ) PMID:14681479
- Pitx3: (TS22, RNA in situ) PMID:14681479; (TS22, RNA in situ) PMID:9620774; 5 more
- Pklr (pyruvate kinase liver and red blood cell): (TS22, RNA in situ) PMID:14681479
- Pkm: (TS22, RNA in situ) PMID:14681479
- Pla2g12a: (TS22, RNA in situ) PMID:14681479
- Pla2g4e: (TS22, RNA in situ) PMID:14681479
- Pla2g7: (TS23, RNA in situ) PMID:21267068; (TS22, RNA in situ) PMID:14681479
- Plag1: (TS23, RNA in situ) PMID:16193498
- Plagl2: (TS27, RNA in situ) PMID:16193498; (TS23, RNA in situ) PMID:16193498
- Plcb1: (TS22, RNA in situ) PMID:14681479
- Plcb3: (TS22, RNA in situ) PMID:14681479
- Plcd3: (TS22, RNA in situ) PMID:14681479
- Plcg2: (TS22, RNA in situ) PMID:14681479
- Pld3: (TS22, RNA in situ) PMID:14681479
- Plec: (TS24, RT-PCR) PMID:34127677; (TS27, RT-PCR) PMID:34127677
- Plxna1: (TS22, immunohistochemistry) PMID:21075075
- Plxna3: (TS22, RNA in situ) PMID:14681479
- Plxnb1: (TS22, RNA in situ) PMID:14681479
- Pmel: (TS22, RNA in situ) PMID:14681479
- Pofut2: (TS27, RNA in situ) PMID:27687499; (TS22, RNA in situ) PMID:14681479
- Polr2b: (TS22, RNA in situ) PMID:14681479
- Polr2e: (TS22, RNA in situ) PMID:14681479
- Polr2l: (TS22, RNA in situ) PMID:14681479
- Polr3h: (TS22, RNA in situ) PMID:14681479
- Pomgnt2: (TS22, RNA in situ) PMID:22958903
- Pou3f1: (TS22, RNA in situ) PMID:14681479
- Ppip5k2: (TS23, RNA in situ) PMID:21267068
- Ppm1f: (TS28, knock-in reporter)
- Ppm1g: (TS28, knock-in reporter)
- Ppp2r1a: (TS22, RNA in situ) PMID:14681479
- Ppt1: (TS22, RNA in situ) PMID:14681479
- Prdm16: (TS22, RNA in situ) PMID:19853285
- Prdx1: (TS22, RNA in situ) PMID:14681479
- Prdx3: (TS22, RNA in situ) PMID:14681479
- Prdx6: (TS28, RT-PCR) PMID:16321424; (TS27, RT-PCR) PMID:16321424
- Prickle1: (TS24, RNA in situ) PMID:23420014; (TS25, RNA in situ) PMID:23420014; 3 more
- Prim2: (TS22, RNA in situ) PMID:14681479
- Prkag2: (TS22, RNA in situ) PMID:14681479
- Prkar2a: (TS24, RNA in situ) PMID:8794865
- Prkci (protein kinase C, iota): (TS25, western) PMID:26212757
- Prkcz (protein kinase C, zeta): (TS25, western) PMID:26212757
- Prmt2: (TS22, RNA in situ) PMID:14681479
- Prodh2: (TS22, RNA in situ) PMID:14681479
- Prox1: (TS24, immunohistochemistry) PMID:18985738; (TS26, immunohistochemistry) PMID:17969168; 5 more
- Prrx2 (paired related homeobox 2): (TS22, RNA in situ) PMID:14681479
- Psap: (TS22, RNA in situ) PMID:14681479
- Psat1: (TS22, RNA in situ) PMID:14681479
- Psmc3: (TS22, RNA in situ) PMID:14681479
- Ptbp2: (TS22, RNA in situ) PMID:14681479
- Ptgs1: (TS22, RNA in situ) PMID:14681479
- Ptprm: (TS22, RNA in situ) PMID:14681479
- Ptprt: (TS22, RNA in situ) PMID:14681479; (TS22, RNA in situ) PMID:17953485
- Ptprz1 (protein tyrosine phosphatase receptor type Z, polypeptide 1): (TS21, immunohistochemistry) PMID:15283989
- Pttg1ip: (TS22, RNA in situ) PMID:14681479
- Pxdn: (TS24, RT-PCR) PMID:36092713
- Pycr2: (TS22, RNA in situ) PMID:14681479
- Pygl: (TS22, RNA in situ) PMID:14681479
- Qars1: (TS22, RNA in situ) PMID:14681479
- Qki: (TS23, RNA in situ) PMID:21267068
- Rac1: (TS28, western) PMID:17653061; (TS28, western) PMID:18824165
- Rala: (TS22, RNA in situ) PMID:11025226; (TS24, RNA in situ) PMID:11025226
- Ralb: (TS22, RNA in situ) PMID:11025226; (TS24, RNA in situ) PMID:11025226
- Rap1a: (TS28, RT-PCR) PMID:26212757; (TS25, immunohistochemistry) PMID:26212757; 3 more
- Rap1b: (TS25, immunohistochemistry) PMID:26212757; (TS27, RT-PCR) PMID:26212757; 3 more
- Rap1gap: (TS28, RT-PCR) PMID:26212757; (TS27, RT-PCR) PMID:26212757
- Rap1gds1: (TS28, RT-PCR) PMID:26212757; (TS27, RT-PCR) PMID:26212757
- Rapgef1: (TS28, RT-PCR) PMID:26212757; (TS27, RT-PCR) PMID:26212757
- Rapgef3: (TS27, RT-PCR) PMID:26212757; (TS28, RT-PCR) PMID:26212757
- Rarb: (TS24, RT-PCR) PMID:34127677; (TS27, RT-PCR) PMID:34127677
- Rasl11b: (TS23, RNA in situ) PMID:21267068
- Rb1: (TS27, RNA in situ) PMID:22300525; (TS22, RNA in situ) PMID:9150384; 4 more
- Rbm24: (TS21, immunohistochemistry) PMID:30133047
- Rbm4: (TS22, RNA in situ) PMID:14681479
- Rcan1: (TS22, RNA in situ) PMID:14681479
- Rhoa: (TS28, western) PMID:18824165
- Ric8a: (TS26, RT-PCR) PMID:29380551
- Rilpl1: (TS23, RNA in situ) PMID:21267068
- Rmdn3: (TS21, immunohistochemistry) PMID:18084773; (TS28, immunohistochemistry) PMID:18084773
- Rnaset2a: (TS22, RNA in situ) PMID:17626619; (TS22, RNA in situ) PMID:14681479
- Rnaset2b: (TS22, RNA in situ) PMID:14681479; (TS22, RNA in situ) PMID:17626619
- Rnf113a1: (TS20, immunohistochemistry) PMID:35429390
- Rnf180: (TS23, RNA in situ) PMID:21267068; (TS23, RNA in situ) PMID:18363970
- Rnf7: (TS24, RNA in situ) PMID:29361558
- Robo1: (TS25, RNA in situ) PMID:10433822
- Ror1: (TS22, RNA in situ) PMID:14681479
- Rora: (TS24, RT-PCR) PMID:34127677; (TS27, RT-PCR) PMID:34127677
- Rpn1 (ribophorin I): (TS22, RNA in situ) PMID:14681479
- Rpp14: (TS22, RNA in situ) PMID:14681479
- Rpp25: (TS22, RNA in situ) PMID:14681479
- Rps6ka2: (TS22, RNA in situ) PMID:14681479
- Rrm1: (TS22, RNA in situ) PMID:14681479
- Rrm2b (ribonucleotide reductase M2 B (TP53 inducible)): (TS22, RNA in situ) PMID:14681479
- Runx1: (TS27, RNA in situ) PMID:11180952; (TS24, RNA in situ) PMID:11180952; 3 more
- Runx2 (runt related transcription factor 2): (TS22, RNA in situ) PMID:14681479
- Ryk: (TS22, RNA in situ) PMID:14681479
- Sall1: (TS21, knock-in reporter) PMID:30929925; (TS28, RT-PCR) PMID:30929925; 3 more
- Sap30: (TS22, RNA in situ) PMID:11180952; (TS24, RNA in situ) PMID:11180952; 3 more
- Sars2: (TS22, RNA in situ) PMID:14681479
- Sat1: (TS22, RNA in situ) PMID:14681479
- Satb1: (TS22, RNA in situ) PMID:14681479
- Scd2: (TS22, RNA in situ) PMID:14681479
- Scd3: (TS23, RNA in situ) PMID:21267068
- Sdha (succinate dehydrogenase complex, subunit A, flavoprotein (Fp)): (TS22, RNA in situ) PMID:14681479
- Sdhb: (TS22, RNA in situ) PMID:14681479
- Sema3a: (TS22, RNA in situ) PMID:14681479; (TS22, immunohistochemistry) PMID:21075075; 1 more
- Sema4d (sema domain, immunoglobulin domain (Ig), transmembrane domain (TM) and short cytoplasmic domain, (semaphorin) 4D): (TS27, RT-PCR) PMID:34127677; (TS24, RT-PCR) PMID:34127677
- Sema5a (sema domain, seven thrombospondin repeats (type 1 and type 1-like), transmembrane domain (TM) and short cytoplasmic domain, (semaphorin) 5A): (TS28, knock-in reporter); (TS22, RNA in situ) PMID:14681479
- Sema7a: (TS22, RNA in situ) PMID:14681479
- Septin5: (TS22, RNA in situ) PMID:14681479
- Septin7: (TS22, RNA in situ) PMID:14681479
- Setd5: (TS22, RNA in situ) PMID:14681479
- Setmar: (TS22, RNA in situ) PMID:14681479
- Sfn: (TS22, RNA in situ) PMID:14681479
- Sfrp1: (TS22, RNA in situ) PMID:14681479
- Sfrp2: (TS22, RNA in situ) PMID:14681479; (TS20, RNA in situ) PMID:18824165
- Sgk3: (TS22, RNA in situ) PMID:14681479
- Sh3glb2: (TS23, RNA in situ) PMID:21267068
- Shc4: (TS23, immunohistochemistry) PMID:21117147
- Sipa1l1: (TS24, RT-PCR) PMID:36092713
- Sipa1l3: (TS26, RT-PCR) PMID:26231217
- Sirt1: (TS22, immunohistochemistry) PMID:21054562
- Six3: (TS21, RNA in situ) PMID:10473118
- Six3os1: (TS24, RNA in situ) PMID:21936910
- Skil (SKI-like proto-oncogene): (TS24, RNA in situ) PMID:8834472
- Sla: (TS22, RNA in situ) PMID:17953485; (TS22, RNA in situ) PMID:14681479
- Slc13a1: (TS22, RNA in situ) PMID:14681479
- Slc19a1: (TS22, RNA in situ) PMID:14681479
- Slc22a13: (TS22, RNA in situ) PMID:14681479
- Slc22a17: (TS22, RNA in situ) PMID:14681479
- Slc24a2: (TS28, RT-PCR) PMID:29128492
- Slc24a3 (solute carrier family 24 (sodium/potassium/calcium exchanger), member 3): (TS28, RT-PCR) PMID:29128492
- Slc24a4: (TS28, immunohistochemistry) PMID:29128492; (TS28, RNA in situ) PMID:29128492; 1 more
- Slc24a5: (TS28, RT-PCR) PMID:29128492
- Slc25a21 (solute carrier family 25 (mitochondrial oxodicarboxylate carrier), member 21): (TS28, RT-PCR) PMID:19825180
- Slc25a3: (TS22, RNA in situ) PMID:14681479
- Slc32a1 (solute carrier family 32 (GABA vesicular transporter), member 1): (TS24, RT-PCR) PMID:18985723; (TS23, RT-PCR) PMID:18985723; 6 more
- Slc38a10 (solute carrier family 38, member 10): (TS22, RNA in situ) PMID:14681479
- Slc3a2 (solute carrier family 3 (activators of dibasic and neutral amino acid transport), member 2): (TS28, RT-PCR) PMID:31396687; (TS28, western) PMID:31396687
- Slc40a1: (TS28, knock-in reporter)
- Slc6a1: (TS25, RT-PCR) PMID:18985723; (TS24, RT-PCR) PMID:18985723; 5 more
- Slc6a11: (TS28, RT-PCR) PMID:18985723; (TS23, RT-PCR) PMID:18985723; 4 more
- Slc6a12 (solute carrier family 6 (neurotransmitter transporter, betaine/GABA), member 12): (TS28, RT-PCR) PMID:18985723; (TS24, RT-PCR) PMID:18985723; 4 more
- Slc6a13: (TS22, RT-PCR) PMID:18985723; (TS25, RT-PCR) PMID:18985723; 5 more
- Slc6a5: (TS23, RNA in situ) PMID:21267068
- Slc6a9: (TS28, knock-in reporter)
- Slc7a11: (TS28, immunohistochemistry) PMID:31396687; (TS28, western) PMID:31396687; 2 more
- Slc7a14: (TS28, RT-PCR) PMID:24670872
- Slc7a2: (TS23, RNA in situ) PMID:21267068
- Slc7a8: (TS28, knock-in reporter)
- Slc9a6: (TS28, knock-in reporter)
- Slit2: (TS21, RNA in situ) PMID:10864954; (TS24, RNA in situ) PMID:10864954
- Slit3: (TS21, RNA in situ) PMID:10349621; (TS21, RNA in situ) PMID:10864954
- Smad9: (TS24, knock-in reporter) PMID:16765933
- Smarca4: (TS23, RNA in situ) PMID:7904967
- Smarcc1: (TS21, immunohistochemistry) PMID:40840647
- Smarcc2: (TS21, immunohistochemistry) PMID:40840647
- Smc2: (TS22, RNA in situ) PMID:14681479
- Smc4 (structural maintenance of chromosomes 4): (TS22, RNA in situ) PMID:14681479
- Smpd1: (TS22, RNA in situ) PMID:14681479
- Smpd2: (TS22, RNA in situ) PMID:14681479
- Snai1: (TS25, RT-PCR) PMID:26212757
- Snai2: (TS25, RT-PCR) PMID:26212757
- Snw1: (TS22, RNA in situ) PMID:14681479
- Sod1: (TS22, RNA in situ) PMID:14681479
- Sod2: (TS27, western) PMID:21613372; (TS28, western) PMID:21613372; 1 more
- Son (Son DNA binding protein): (TS22, RNA in situ) PMID:14681479
- Sorbs1: (TS24, RNA in situ) PMID:11180952; (TS23, RNA in situ) PMID:21267068; 4 more
- Sox1: (TS22, RNA in situ) PMID:14681479
- Sox2: (TS21, immunohistochemistry) PMID:17140559
- Sox5: (TS22, RNA in situ) PMID:14681479
- Sp1: (TS27, western) PMID:24706897
- Sparc: (TS24, RNA in situ) PMID:11180952; (TS26, RNA in situ) PMID:11180952; 3 more
- Spast: (TS22, RNA in situ) PMID:14681479
- Spr: (TS22, RNA in situ) PMID:14681479
- Spred2: (TS21, knock-in reporter) PMID:20882678
- Sptan1: (TS23, RNA in situ) PMID:21267068
- Srebf1: (TS22, RNA in situ) PMID:14681479
- St6galnac4: (TS22, RNA in situ) PMID:14681479
- St8sia1: (TS26, RT-PCR) PMID:18755693; (TS27, RT-PCR) PMID:18755693; 1 more
- Stac: (TS26, RT-PCR) PMID:18755693; (TS28, RT-PCR) PMID:18755693; 1 more
- Stat1: (TS28, western) PMID:10364426
- Stat3 (signal transducer and activator of transcription 3): (TS24, RNA in situ) PMID:11180952; (TS25, western) PMID:15366002; 7 more
- Stk25: (TS22, RNA in situ) PMID:14681479
- Stk26 (serine/threonine kinase 26): (TS22, RNA in situ) PMID:14681479
- Stmn4 (stathmin-like 4): (TS22, RNA in situ) PMID:14681479
- Stra6: (TS25, immunohistochemistry) PMID:9203140; (TS21, RNA in situ) PMID:9203140
- Suclg1: (TS22, RNA in situ) PMID:14681479
- Suclg2 (succinate-Coenzyme A ligase, GDP-forming, beta subunit): (TS22, RNA in situ) PMID:14681479
- Sult2b1: (TS22, RNA in situ) PMID:14681479
- Sumo1: (TS27, western) PMID:24706897; (TS28, western) PMID:24706897; 1 more
- Sumo2: (TS27, western) PMID:24706897; (TS28, western) PMID:24706897; 1 more
- Sumo3: (TS24, western) PMID:24706897; (TS27, western) PMID:24706897; 1 more
- Syn2: (TS23, RNA in situ) PMID:21267068
- Syncrip: (TS22, RNA in situ) PMID:14681479
- Synm: (TS21, immunohistochemistry) PMID:16817202; (TS25, immunohistochemistry) PMID:16817202; 2 more
- Syt11: (TS22, RNA in situ) PMID:14681479
- Syt2: (TS22, RNA in situ) PMID:14681479
- Tacr1: (TS22, RNA in situ) PMID:14681479
- Taf1d: (TS22, RNA in situ) PMID:14681479
- Tars1: (TS22, RNA in situ) PMID:14681479
- Tceal1: (TS21, RNA in situ) PMID:33100228
- Tcf4: (TS22, RNA in situ) PMID:14681479
- Tcf7: (TS22, RNA in situ) PMID:14681479
- Tcf7l1: (TS22, RNA in situ) PMID:14681479
- Tcf7l2: (TS22, RNA in situ) PMID:17953485; (TS22, RNA in situ) PMID:14681479
- Tecr: (TS22, RNA in situ) PMID:14681479
- Tenm3: (TS22, RNA in situ) PMID:14681479
- Tent5c: (TS27, RT-PCR) PMID:34127677; (TS23, RNA in situ) PMID:21267068; 1 more
- Tesk2: (TS22, RNA in situ) PMID:14681479
- Tff3: (TS23, immunohistochemistry) PMID:28485250; (TS25, immunohistochemistry) PMID:28485250; 3 more
- Tgds: (TS22, RNA in situ) PMID:14681479
- Tgfbr1: (TS28, knock-in reporter)
- Tgif2: (TS22, RNA in situ) PMID:14681479
- Thbs1: (TS21, immunohistochemistry) PMID:12242711
- Timm23 (translocase of inner mitochondrial membrane 23): (TS22, knock-in reporter) PMID:19111522
- Tjp1 (tight junction protein 1): (TS26, immunohistochemistry) PMID:25636444; (TS23, immunohistochemistry) PMID:30929925
- Tkt: (TS22, RNA in situ) PMID:14681479; (TS28, northern) PMID:8969223
- Tle3: (TS24, RNA in situ) PMID:8989517
- Tlr7: (TS20, immunohistochemistry) PMID:40521682
- Tm7sf3: (TS22, RNA in situ) PMID:14681479
- Tmem176b: (TS22, RNA in situ) PMID:14681479
- Tmem40: (TS27, RNA in situ) PMID:11180952; (TS24, RNA in situ) PMID:11180952; 3 more
- Tmod1: (TS23, RNA in situ) PMID:7851652; (TS23, RNA in situ) PMID:21267068; 1 more
- Tnrc6a: (TS22, RNA in situ) PMID:14681479
- Tob1: (TS23, RT-PCR) PMID:38165569; (TS25, RT-PCR) PMID:38165569
- Tob2: (TS23, RT-PCR) PMID:38165569; (TS25, RT-PCR) PMID:38165569
- Top2a: (TS22, RNA in situ) PMID:14681479
- Tpi1: (TS22, RNA in situ) PMID:17626619; (TS22, RNA in situ) PMID:14681479
- Trappc10: (TS22, RNA in situ) PMID:14681479
- Treh: (TS22, RNA in situ) PMID:14681479
- Trex1: (TS24, RT-PCR) PMID:36092713
- Trim2 (tripartite motif-containing 2): (TS23, RNA in situ) PMID:21267068
- Trp53: (TS26, RNA in situ) PMID:9651526
- Trpv1: (TS28, immunohistochemistry) PMID:31229503
- Trpv4: (TS28, immunohistochemistry) PMID:31229503
- Tsc22d1: (TS22, RNA in situ) PMID:14681479
- Tubb4a: (TS22, RNA in situ) PMID:14681479
- Twf1: (TS22, RNA in situ) PMID:14681479
- Txndc12: (TS22, RNA in situ) PMID:14681479
- Ube2g2: (TS22, RNA in situ) PMID:14681479
- Ube2k (ubiquitin-conjugating enzyme E2K): (TS22, RNA in situ) PMID:14681479
- Ube3c: (TS22, RNA in situ) PMID:14681479
- Ube4b (ubiquitination factor E4B): (TS22, RNA in situ) PMID:14681479
- Ubr4: (TS22, RNA in situ) PMID:14681479
- Uchl1: (TS22, RNA in situ) PMID:14681479; (TS28, knock-in reporter)
- Upp1: (TS22, RNA in situ) PMID:14681479
- Uqcrc1: (TS22, RNA in situ) PMID:14681479
- Uqcrc2: (TS22, RNA in situ) PMID:14681479
- Uqcrh: (TS22, RNA in situ) PMID:14681479
- Urod: (TS22, RNA in situ) PMID:14681479
- Uros: (TS22, RNA in situ) PMID:14681479
- Usp16: (TS22, RNA in situ) PMID:14681479
- Usp2: (TS24, immunohistochemistry) PMID:14686789
- Usp22: (TS23, RNA in situ) PMID:21267068
- Vdac1: (TS28, western) PMID:21613372; (TS27, western) PMID:21613372
- Vegfa: (TS23, immunohistochemistry) PMID:17277743
- Veph1: (TS27, RT-PCR) PMID:15388229
- Vhl: (TS24, RNA in situ) PMID:8521303
- Vim: (TS28, western) PMID:24142690; (TS22, RNA in situ) PMID:14681479; 1 more
- Vldlr: (TS22, RNA in situ) PMID:14681479
- Wfdc1: (TS24, RNA in situ) PMID:39947419
- Wnk1: (TS22, RNA in situ) PMID:14681479
- Wnt5b: (TS24, RNA in situ) PMID:15226823
- Wnt7a: (TS22, RNA in situ) PMID:17953485; (TS22, RNA in situ) PMID:14681479
- Wnt7b: (TS22, RNA in situ) PMID:11180952; (TS22, RNA in situ) PMID:17953485; 12 more
- Wnt8a: (TS22, RNA in situ) PMID:14681479
- Xbp1: (TS26, western) PMID:21044701; (TS27, RT-PCR) PMID:21044701; 12 more
- Xylt1: (TS27, RT-PCR) PMID:18755693; (TS28, RT-PCR) PMID:18755693; 1 more
- Yap1: (TS21, immunohistochemistry) PMID:27616714; (TS24, immunohistochemistry) PMID:27616714
- Yars1: (TS22, RNA in situ) PMID:14681479
- Ywhae: (TS22, RNA in situ) PMID:14681479
- Ywhag: (TS22, RNA in situ) PMID:14681479
- Zbtb16: (TS22, RNA in situ) PMID:14681479
- Zbtb18: (TS21, RNA in situ) PMID:17447250; (TS22, RNA in situ) PMID:14681479
- Zcchc7: (TS23, RNA in situ) PMID:21267068
- Zeb1: (TS24, immunohistochemistry) PMID:18192284; (TS25, RT-PCR) PMID:26212757
- Zeb2: (TS25, RT-PCR) PMID:26212757; (TS24, RNA in situ) PMID:15006694; 1 more
- Zfand5: (TS22, RNA in situ) PMID:14681479
- Zfp365 (zinc finger protein 365): (TS23, RNA in situ) PMID:21267068
- Zfp516: (TS22, RNA in situ) PMID:14681479
- Zfp788: (TS22, RNA in situ) PMID:14681479
- Znhit1: (TS27, western) PMID:35472217; (TS28, western) PMID:35472217; 1 more

Further genes annotated to more specific terms (152):
Itga6, Lrrc32, Dixdc1, Smad6, Pcdh19, Arsi, Usp9x, Mid1, Nedd1, Trim37, Btg1, Mfn2, Rapgef5, Ctnna2, Lmnb1, Smad4, Lgr4, Pmp22, Frem2, Ppp2r2a, Cpeb2, Bnip3, Wnt5a, Etv1, Adamts10,
Hmga1, Tdg, Ccna2, Mapk3, F11r, Pcdh15, Wnt8b, Tfap2a, Pou2f1, Smad3, Il1rl1, Tubg2, Tdrd7, Trim24, Foxo1, Daam2, Dcp2, Dach1, Edn1, Egr1, Eif2ak3, Gpr161, Usp8, Lrp4, Ppp1ca,
Plekhm1, Hspb1, Ppp2ca, Ppp2r5c, Cdc27, Mtor, Flrt2, B3galt2, Smarca5, Fus, Kcnq1ot1, Stat5a, Coro7, Ccnb1, Tox2, Itga5, Grm7, Dkc1, Sgo1, Dab1, Tgfb1, Patj, Uqcc1, Arhgef25, Pik3c3,
Golga2, Ccnd3, Ofcc1, Ptpru, Gask1b, Nes, Sema6a, Foxl2, Slc24a1, Cyp1b1, Pcna, Homer2, Vsnl1, Thbs3, Flrt3, Smarcad1, Etv5, Irf1, Foxn1, Homer1, Slc17a5, Hey2, Frs2, Glis1, Cat,
Tubg1, Fras1, Macrod2, Sae1, Psip1, Notch2, Mafb, Igfbp5, Ptn, Gja1, Scube3, Ppp2cb, Zswim6, Kras, Igf1, Tgfb2, Tia1, Plat, Uba2, Ppp2r1b, Nnat, Lgals3, Ssh1, Eya3, Plxnb2,
Rere, Homer3, Eif3k, Eif2b1, Ppp2r2b, Tulp3, Serpinh1, Tnmd, Neurl1a, Frem3, Slit1, Frem1, Polr2a, Pxn, Foxj2, Sulf1, Tmx3, Hdgf, Eif3b, Galns, Hey1, Galnt10, Akt1, Ppp1cb, Eepd1,
Cd2ap, Pals1

Identifier: EMAPA:17838
Parent terms: part of eye; part of eye anterior segment
Child terms with annotated genes: lens fiber (192); lens capsule (14); lens epithelium (276); lens core (5); lens cortex (5); lens zone (17)
